# negative regulation of wound healing

Organism: Homo sapiens
Source: Harmonizome dataset GO Biological Process Annotations 2015
Set type: biological process

Any process that decreases the rate, frequency, or extent of the series of events that restore integrity to a damaged tissue, following an injury. (Gene Ontology, GO_0061045)

Genes (50):
PLG TSPAN8 CASK C1QTNF1 NOS3 ADAMTS18 SERPINE1 SERPINB2 SMAD3 APOH HRG SERPINF2 WNT4 KLKB1 PLAU GP5 F11 PDGFRA ALOX12 ANXA2 F2 CYP4F2 EDN1 CPB2 TMPRSS6
PROS1 PLAUR FGF2 F12 PLAT GJA1 APOE PDGFB APCS THBD SERPINE2 UBASH3B CD34 KNG1 PRKCD CD109 HMGCR PRKG1 GP1BA KRT1 PDGFA VTN PROC CYP4F12 SERPING1

Link: http://amigo.geneontology.org/amigo/term/GO:0061045
